GTEx eQTL 2025
Organism: Homo sapiens
Source: Harmonizome
Significance values for all gene-SNP pairs testing likelihood that SNP affects gene expression

chr17_15509356_T_C_b38: CDRT4
  SNP on Chromosome 17 (Genotype Tissue Expression, rs9911822)
chrX_81367374_T_G_b38: SH3BGRL
  SNP on Chromosome X (Genotype Tissue Expression, rs56169132)
chr5_179907052_G_C_b38: TBC1D9B
  SNP on Chromosome 5 (Genotype Tissue Expression, rs155797)
chr13_52477492_C_T_b38: CKAP2
  SNP on Chromosome 13 (Genotype Tissue Expression, rs9526927)
chr11_20846510_A_C_b38: NELL1
  SNP on Chromosome 11 (Genotype Tissue Expression, rs1544971)
chr12_75394711_C_G_b38: GLIPR1L2, GLIPR1, CADPS2
  SNP on Chromosome 12 (Genotype Tissue Expression, rs7970458)
chr22_19141046_C_T_b38: DGCR2
  SNP on Chromosome 22 (Genotype Tissue Expression, rs55754617)
chr11_18410486_CATGG_C_b38: LDHC
  SNP on Chromosome 11 (Genotype Tissue Expression, rs60801661)
chr3_98857635_T_C_b38: ST3GAL6
  SNP on Chromosome 3 (Genotype Tissue Expression, rs2470864)
chr8_123172230_T_C_b38: SACK1A
  SNP on Chromosome 8 (Genotype Tissue Expression, rs10096350)
chr21_25624018_C_G_b38: MRPL39
  SNP on Chromosome 21 (Genotype Tissue Expression, rs7281324)
chr1_24417389_C_T_b38: STPG1, NIPAL3
  SNP on Chromosome 1 (Genotype Tissue Expression, rs760968)
chr4_121669302_G_A_b38: ANXA5
  SNP on Chromosome 4 (Genotype Tissue Expression, rs41279317)
chr19_40585915_C_G_b38: SHKBP1
  SNP on Chromosome 19 (Genotype Tissue Expression, rs406133)
chr18_6747727_G_A_b38: ARHGAP28
  SNP on Chromosome 18 (Genotype Tissue Expression, rs7241393)
chr1_120334012_CA_C_b38: MAP3K4-AS1, NBPF26
  SNP on Chromosome 1 (Genotype Tissue Expression, rs1429967867)
chr17_45965502_G_A_b38: PLEKHM1
  SNP on Chromosome 17 (Genotype Tissue Expression, rs112415880)
chr3_119413075_T_C_b38: POGLUT1
  SNP on Chromosome 3 (Genotype Tissue Expression, rs145044240)
chr1_153346904_G_A_b38: PGLYRP4
  SNP on Chromosome 1 (Genotype Tissue Expression, rs2916210)
chr1_232928363_C_G_b38: NTPCR
  SNP on Chromosome 1 (Genotype Tissue Expression, rs1004839)
chr1_165687142_G_C_b38: ALDH9A1
  SNP on Chromosome 1 (Genotype Tissue Expression, rs10753687)
chr6_32666130_C_G_b38: NOTCH4
  SNP on Chromosome 6 (Genotype Tissue Expression, rs9274495)
chr2_162978887_T_C_b38: GCA
  SNP on Chromosome 2 (Genotype Tissue Expression, rs1863101)
chr10_3096285_G_T_b38: PFKP
  SNP on Chromosome 10 (Genotype Tissue Expression, rs56882221)
chr13_39660168_C_A_b38: COG6
  SNP on Chromosome 13 (Genotype Tissue Expression, rs7994665)
chr15_57564948_A_AAAAT_b38: MYZAP
  SNP on Chromosome 15 (Genotype Tissue Expression, rs10658607)
chr19_9415237_G_A_b38: ZNF266
  SNP on Chromosome 19 (Genotype Tissue Expression, rs7258023)
chr19_38792761_C_G_b38: LGALS7B
  SNP on Chromosome 19 (Genotype Tissue Expression, rs10422360)
chr17_46261369_C_T_b38: LRRC37A2
  SNP on Chromosome 17 (Genotype Tissue Expression, rs2732686)
chr6_29949078_G_A_b38: HLA-A
  SNP on Chromosome 6 (Genotype Tissue Expression, rs1655902)
